Organism: Drosophila melanogaster
Source: Gene Ontology annotations
Aspect: biological process
Evidence codes: IEA electronic annotation; IMP mutant phenotype; NAS non-traceable author statement; TAS traceable author statement

Genes annotated directly (12):
- br (broad): involved in, IMP PMID:19778508
- cas (castor): involved in, NAS PMID:14588255
- EcR (Ecdysone receptor): involved in, TAS PMID:11703937
- Eip74EF (Ecdysone-induced protein 74EF): involved in, TAS PMID:11703937; IEA
- fog (folded gastrulation): involved in, IMP PMID:8137424
- ftz-f1 (ftz transcription factor 1): involved in, TAS PMID:11703937
- hb (hunchback): involved in, TAS PMID:11835276; TAS PMID:12142272; TAS PMID:14588255; IEA
- Hr3 (Hormone receptor 3): involved in, TAS PMID:11703937
- Ino80 (INO80 complex subunit): involved in, IMP PMID:24468295
- Kr (Kruppel): involved in, TAS PMID:11835276; TAS PMID:12142272
- mir-let7 (let-7): involved in, IMP PMID:18559475; IMP PMID:18571409
- usp (ultraspiracle): involved in, TAS PMID:11703937

GO term: regulation of development, heterochronic
Any process that modulates the consistent predetermined time point at which an integrated living unit or organism progresses from an initial condition to a later condition and the rate at which this time point is reached.
Identifier: GO:0040034
Synonyms: heterochronic regulation of development; temporal regulation of development
Parent terms: is a regulation of developmental process
